Organism: Rattus norvegicus
Source: Rat Genome Database Pathway Ontology annotations
Evidence codes: IEA electronic annotation; IMP mutant phenotype; ISO sequence orthology; ISS sequence or structural similarity

Genes annotated directly (9):
- Ube2n (ubiquitin-conjugating enzyme E2N): IMP PMID:11020223
- Ube2g1 (ubiquitin-conjugating enzyme E2G 1): IMP PMID:11020223
- Snca (synuclein alpha): IEA from KEGG; ISO PMID:11572944
- Ube2i (ubiquitin-conjugating enzyme E2I): IMP PMID:11020223
- Uba1y (ubiquitin-activating enzyme, Chr Y): IMP PMID:11020223
- A2m (alpha-2-macroglobulin): ISS PMID:9697696
- Psen2 (presenilin 2): IEA from KEGG; ISO PMID:11803125
- Ube2d3 (ubiquitin-conjugating enzyme E2D 3): IMP PMID:11020223
- Ube2d2b (ubiquitin-conjugating enzyme E2D 2B): IMP PMID:11020223

Genes annotated directly: IEA from KEGG (166):
Grin2b, Ndufa10, Cox7a2, Grin2a, Atp5pf, Cox7c, Uqcrh, Nae1, Chp1, Uqcrc2, Atp5pb, Atp2a3, Sdhd, Mapt, Itpr2, Cox8b, Ppp3cc, Calm3, Ndufs1, Ppp3ca, Ndufa1, Cycs, Gapdhl9, Cox8c, Atp5f1a,
Gapdh-ps118, Ndufa8, Plcb4, Cox4i2, Psenen, Casp8, Gapdhl10, Apaf1, Calm1, Grin1, Calml3, Casp12, Aph1b, Ndufb5, Apbb1, Ndufb4, Coxfa4, Cdk5r1, Uqcrfs1, Ndufb3, Tnfrsf1a, Mapk3, Cdk5, Bace2, Itpr3,
Hsd17b10, Cox7b, Ndufc2, Ide, Gapdhl3, Ndufs6-ps1, Ndufb6, Ndufs7, Atp5f1b, Cyc1, Lrp1, Ndufs4, Gsk3b, Itpr1, Gnaq, Mapk1, Aph1a, Cacna1f, Casp9, Ndufv3, Atp5hl1, App, Plcb3, Ndufa9, Ern1,
Plcb1, Atp5mc3, Ndufv2, Bace1, Casp7, Cacna1c, Atf6, Ndufb4l3, Ndufs5, Atp5mc2, Ndufs2, Ndufb8, Mme, Ndufa2, LOC120102456, Chp1l1, Fadd, Ndufab1, Ppp3r1, Ndufa13-ps1, Il1b, Cox7a2l, Atp2a1, Cox6a2, Ndufb2,
Fas, Ndufb7, Ndufa12, Adam17, Cox8a, Ndufa3, Eif2ak3, Sdhb, Capn2, Atp5mc1, Calml5, Ndufs8, Sdhc, Nos1, Lpl, Grin2c, Cox6a1, Cox5b, Ryr3, Tnf, Ncstn, Psen1, Cyct, Ndufb4l1, Ndufb9,
Chp2, Uqcrq, Cox5a, Atp5f1d, Atp5pd, Ndufa10l1, Atp5f1e, Bid, Cox6b1, Calm2, Ndufa6, Adam10, Gapdh, Ndufa7, Ppp3r2, Capn1, Sdha, Atp5mc1l2, Atp5po, Atp5f1c, Cacna1d, Ppp3cb, Cox4i1, Ndufa11, Uqcrb,
Apoe, Ndufa5, Plcb2, Cox6c, Cox6b2, Uqcrc1, Bad, Cacna1s, Ndufs3, Casp3, Atp2a2, Ndufv1, Cox7a2-ps2, Grin2d, Ndufb10, Ndufb11

Pathway: Alzheimer's disease pathway
A mostly sporadic, late-onset condition affecting the central nervous system, that is the most prevalent neurodegenerative disease and the most common form of dementia. It is characterized by the presence of amyloid plaques and fibril tangles. Possible pathways affected range from protein mis-folding and aggregation, to oxidative stress and impaired metal homeostasis.
Identifier: PW:0000015
Synonyms: Alzheimer disease pathway
Parent terms: is a neurodegenerative pathway
